Organism: Homo sapiens
Source: Enrichr library Rare Diseases AutoRIF Gene Lists
Set type: genes associated with a disease
Resource: https://amp.pharm.mssm.edu/geneshot/

Genes (193):
TG, IL15, F9, P2RY12, SNAP23, FEV, NES, MYO10, CD63, CHML, ACTR3, ATCAY, MYO5A, FAS, POU5F1, MYC, SCARB2, CAST, PAX3, PF4, CD9, OCA2, LAMP3, HPS6, CHGA,
RHO, ITGA4, ENDOU, RAB38, STS, TLR2, SLC6A4, CXCR4, ADRA2A, TCF4, VPS11, GATA1, CD36, MAG, TLR4, TNF, CBFB, GZMB, HPS5, JAK2, UNC13D, RUNX1, HPS1, TERT, SRI,
STX11, SRC, CD34, ATF4, TCF3, LGALS3, HPS3, TYRP1, ZIC1, RAB27A, NPY, TPO, BLOC1S4, USP14, IL4R, HP, CXCL9, TYR, LAMP2, SFTPA2, ATP7A, BLOC1S1, POLE, TGFB1, PRF1,
PRDX6, COIL, HIF1A, PIP4K2A, CPD, RABGGTA, MYH9, DTNBP1, NFE2, CPE, VWF, HPS4, BLOC1S2, MMP2, LPA, CGA, MICA, NOD2, PDC, RPE, TSG101, UBC, LTA, RAB4B, CD83,
SLC15A4, CCR2, MYL9, PTBP2, MAP1LC3B, AP3B1, F2, STXBP2, CD38, KXD1, ACTR2, MREG, UNC13B, P2RY1, ZAP70, P2RY13, CCZ1, SNAPIN, SLC45A2, MUC13, CDKN2A, CXCL12, KIT, RAB32, REN,
SACS, MLANA, PGP, CCN2, FHL3, LAMP1, IL13, VAMP7, PTH, TGFBR2, DDIT3, TREML1, CTSD, VAMP8, THBS1, RAB9A, TLR3, LYST, NXF1, PTBP1, EDN3, EPO, SLC7A11, FH, AP3D1,
IDH1, SLC24A5, ITCH, RAB27B, MITF, VPS33A, GZMA, EBP, CCL2, BLOC1S3, MARCO, SOX10, CHM, CD86, PAH, SFTPC, CA2, ABCC4, GFI1B, MUC5B, AIRE, MUC1, JAM3, BLOC1S6, MCOLN1,
CXCL8, CHI3L1, VDR, NMI, NR4A3, GPI, MALL, SLC35D3, BLOC1S5, MLPH, CCL4, DCT, MSC, TLR7, PLA2G4A, SNAP25, TLR9, TTPA

Gene set: Platelet storage pool deficiency
